# HP_HYPOPLASIA_OF_THE_BLADDER

Organism: Homo sapiens
Source: MSigDB 2026.2.Hs, Human Phenotype Ontology

Hypoplasia of the bladder. Underdevelopment of the urinary bladder. [https://orcid.org/0000-0002-0736-9199]

Members (9):
- MED12 (mediator complex subunit 12)
- MKS1 (MKS transition zone complex subunit 1)
- FAAP100 (FA core complex associated protein 100)
- ALG9 (ALG9 alpha-1,2-mannosyltransferase)
- MBTPS2 (membrane bound transcription factor peptidase, site 2)
- WNT4 (Wnt family member 4)
- CCNQ (cyclin Q)
- GRIP1 (glutamate receptor interacting protein 1)
- ROBO1 (roundabout guidance receptor 1)

Exact source: HP:0005343
